Organism: Danio rerio
Source: FishEnrichr library GO Biological Process GeneRIF Predicted zscore
Set type: genes predicted for the term from their co-expression with genes already linked to it

Genes (95):
- acvrl1 (activin A receptor like type 1)
- ahr2 (aryl hydrocarbon receptor 2)
- ano1a (anoctamin 1, calcium activated chloride channel a)
- anxa3a (annexin A3a)
- aqp3a (aquaporin 3a)
- ar (androgen receptor)
- atp1a1a.2 (ATPase Na+/K+ transporting subunit alpha 1a, tandem duplicate 2)
- cav1 (caveolin 1)
- cavin1b (caveolae associated protein 1b)
- cd180 (CD180 molecule)
- cd2ap (CD2 associated protein)
- cfl1l (cofilin 1 (non-muscle), like)
- cisha (cytokine inducible SH2 containing protein a)
- clcn2c (chloride voltage-gated channel 2c)
- cldnb (claudin b)
- col1a1b (collagen, type I, alpha 1b)
- creb3l2 (cAMP responsive element binding protein 3 like 2)
- csrp1a (cysteine and glycine rich protein 1a)
- ctsk (cathepsin K)
- cxcl8b.1 (C-X-C motif chemokine ligand 8b, tandem duplicate 1)
- dlx3b (distal-less homeobox 3b)
- egfra (epidermal growth factor receptor a (erythroblastic leukemia viral (v-erb-b) oncogene homolog, avian))
- erbb3a (erb-b2 receptor tyrosine kinase 3a)
- erbb3b (erb-b2 receptor tyrosine kinase 3b)
- flna (filamin A, alpha (actin binding protein 280))
- foxc1b (forkhead box C1b)
- foxi3a (forkhead box I3a)
- foxq1a (forkhead box Q1a)
- foxq1b (forkhead box Q1b)
- gadd45aa (growth arrest and DNA damage inducible alpha a)
- gcm2 (GCM transcription factor 2)
- gna12a (G protein subunit alpha 12a)
- grhl1 (grainyhead like transcription factor 1)
- grna (granulin a)
- hmgcs1 (3-hydroxy-3-methylglutaryl-CoA synthase 1 (soluble))
- hmox1a (heme oxygenase 1a)
- ifi30a (IFI30 lysosomal thiol reductase a)
- il13 (interleukin 13)
- il1b (interleukin 1, beta)
- il4r.1 (interleukin 4 receptor, tandem duplicate 1)
- il6st (interleukin 6 cytokine family signal transduce)
- inppl1a (inositol polyphosphate phosphatase like 1a)
- ippk (inositol-pentakisphosphate 2-kinase)
- jag1b (jagged canonical Notch ligand 1b)
- jdp2b (Jun dimerization protein 2b)
- jupa (junction plakoglobin a)
- kitlga (kit ligand a)
- klf2b (KLF transcription factor 2b)
- klf4 (KLF transcription factor 4)
- lpar3 (lysophosphatidic acid receptor 3)
- lrrk2 (leucine-rich repeat kinase 2)
- lum (lumican)
- lyn (LYN proto-oncogene, Src family tyrosine kinase)
- mavs (mitochondrial antiviral signaling protein)
- mmp13a.1 (matrix metallopeptidase 13a, tandem duplicate 1)
- mmp14a (matrix metallopeptidase 14a (membrane-inserted))
- mmp14b (matrix metallopeptidase 14b (membrane-inserted))
- mmp2 (matrix metallopeptidase 2)
- mmp9 (matrix metallopeptidase 9)
- myo1cb (myosin Ic, paralog b)
- myo5b (myosin VB)
- net1 (neuroepithelial cell transforming 1)
- nox1 (NADPH oxidase 1)
- optn (optineurin)
- osr1 (odd-skipped related transcription factor 1)
- piezo1 (piezo type mechanosensitive ion channel component 1 (Er blood group))
- pitpnaa (phosphatidylinositol transfer protein, alpha a)
- pkz (protein kinase containing Z-DNA binding domains)
- pmaip1 (phorbol-12-myristate-13-acetate-induced protein 1)
- ptgdsb.1 (prostaglandin D2 synthase b, tandem duplicate 1)
- ptges (prostaglandin E synthase)
- ptgs2a (prostaglandin-endoperoxide synthase 2a)
- pvalb7 (parvalbumin 7)
- rbp4 (retinol binding protein 4, plasma)
- rbp7a (retinol binding protein 7a, cellular)
- rgs2 (regulator of G protein signaling 2)
- runx2b (RUNX family transcription factor 2b)
- runx3 (RUNX family transcription factor 3)
- scinla (scinderin like a)
- scinlb (scinderin like b)
- slc12a10.2 (solute carrier family 12 member 10, tandem duplicate 2)
- slc26a2 (solute carrier family 26 member 2)
- slc7a7 (solute carrier family 7 member 7)
- stat3 (signal transducer and activator of transcription 3 (acute-phase response factor))
- sting1 (stimulator of interferon response cGAMP interactor 1)
- tfap2c (transcription factor AP-2 gamma (activating enhancer binding protein 2 gamma))
- tgfb1a (transforming growth factor, beta 1a)
- tnfrsf1a (tumor necrosis factor receptor superfamily, member 1a)
- tp63 (tumor protein p63)
- twist3 (twist3)
- upk3b (uroplakin 3b)
- vegfaa (vascular endothelial growth factor Aa)
- wnt5a (wingless-type MMTV integration site family, member 5a)
- wt1a (WT1 transcription factor a)
- zap70 (zeta chain of T cell receptor associated protein kinase 70)

Set: microglial cell activation (GO:0001774)
